# protein stabilization

Organism: Mus musculus
Source: miEAA, miRPathDB GO Biological process mature

microRNAs (6):
mmu-miR-206-3p, mmu-miR-1a-3p, mmu-miR-127-3p, mmu-miR-3078-5p, mmu-miR-222-3p, mmu-miR-582-3p
